Organism: Rattus norvegicus
Source: Gene Ontology annotations
Aspect: biological process
Evidence codes: IDA direct assay; IEA electronic annotation; IMP mutant phenotype; ISO sequence orthology

Genes annotated directly (3):
- AABR07031491.2: involved in, IEA
- Has2 (hyaluronan synthase 2): involved in, IDA PMID:12186949
- Serpine1 (serpin family E member 1): involved in, IMP PMID:15174100

Genes annotated directly: involved in, ISO (7):
- Adam9 (ADAM metallopeptidase domain 9)
- Epb41l4b (erythrocyte membrane protein band 4.1 like 4B)
- Fgf7 (fibroblast growth factor 7)
- Iqsec1 (IQ motif and Sec7 domain ArfGEF 1)
- Map4k4 (mitogen-activated protein kinase kinase kinase kinase 4)
- Mmp9 (matrix metallopeptidase 9)
- Mtor (mechanistic target of rapamycin kinase)

Genes annotated directly: involved in, IEA; ISO (4):
- Arf6 (ARF GTPase 6)
- Fgf10 (fibroblast growth factor 10)
- Hbegf (heparin-binding EGF-like growth factor)
- Mapre2 (microtubule-associated protein, RP/EB family, member 2)

GO term: positive regulation of keratinocyte migration
Any process that activates or increases the frequency, rate or extent of keratinocyte migration.
Identifier: GO:0051549
Synonyms: up regulation of keratinocyte migration; up-regulation of keratinocyte migration; upregulation of keratinocyte migration
Parent terms: is a positive regulation of epithelial cell migration; is a regulation of keratinocyte migration
Regulates: positively regulates keratinocyte migration
